# tooth eruption

Organism: Homo sapiens
Source: Gene Ontology annotations
Aspect: biological process
Evidence codes: IMP mutant phenotype

The tooth development process in which the teeth enter the mouth and become visible.

Genes annotated directly (1):
- FAM20A (FAM20A golgi associated secretory pathway pseudokinase): involved in, IMP PMID:21990045; IMP PMID:23434854; IMP PMID:23468644; IMP PMID:23697977

Identifier: GO:0044691
Parent terms: is a animal gross anatomical part developmental process; part of odontogenesis
